Disease: rheumatic heart disease
Species: Xenopus tropicalis
Database: Alliance of Genome Resources disease annotations
Description: A heart valve disease that is characterized by repeated inflammation with fibrinous repair caused by an autoimmune reaction to Group A beta-hemolytic streptococci (GAS) that results in valvular damage. The cardinal anatomic changes of the valve include leaflet thickening, commissural fusion, and shortening and thickening of the tendinous cords.
Identifier: DOID:0050827
Synonyms: Bouillaud's Disease; Bouillaud disease; Bouillauds Disease; rheumatic carditis; rheumatic heart diseases
Parent terms: is a rheumatic fever; is a heart valve disease
Child terms with annotated genes: rheumatic myocarditis (4)
Evidence codes: IEA electronic annotation

Associated genes (20):
- acta2 (actin alpha 2, smooth muscle): marker via orthology, IEA based on Acta2 (Rno)
- bax (BCL2-associated X protein): marker via orthology, IEA based on Bax (Rno)
- cd36 (CD36 molecule (CD36 blood group)): marker via orthology, IEA based on CD36 (Hsa)
- cd36l (CD36 molecule (thrombospondin receptor)-like): marker via orthology, IEA based on CD36 (Hsa)
- clec4ml (C-type lectin domain family 4 member M like): marker via orthology, IEA based on CD209 (Hsa)
- col1a1 (collagen, type I, alpha 1): marker via orthology, IEA based on Col1a1 (Rno)
- col3a1 (collagen, type III, alpha 1 (Ehlers-Danlos syndrome type IV, autosomal dominant)): marker via orthology, IEA based on Col3a1 (Rno)
- gapdh (glyceraldehyde-3-phosphate dehydrogenase): marker via orthology, IEA based on Gapdh (Rno)
- igf1 (insulin like growth factor 1): marker via orthology, IEA based on IGF1 (Hsa)
- il10 (interleukin 10): implicated via orthology, IEA based on IL10 (Hsa)
- inhba (inhibin subunit beta A): marker via orthology, IEA based on Inhba (Rno)
- lef1 (lymphoid enhancer binding factor 1): marker via orthology, IEA based on Lef1 (Rno)
- mhc2-daa (major histocompatibility complex, class II, DA alpha): implicated via orthology, IEA based on HLA-DQA1 (Hsa)
- mhc2-dab (major histocompatibility complex, class II, DA beta): implicated via orthology, IEA based on HLA-DQB1 (Hsa), HLA-DRB1 (Hsa); IEA based on HLA-DRB1 (Hsa)
- mmp9.2 (matrix metallopeptidase 9 gene 2): marker via orthology, IEA based on MMP9 (Hsa)
- snai1 (snail family zinc finger 1): marker via orthology, IEA based on Snai1 (Rno)
- socs1 (suppressor of cytokine signaling 1): marker via orthology, IEA based on Socs1 (Rno)
- twist1 (twist family bHLH transcription factor 1): marker via orthology, IEA based on Twist1 (Rno)
- zeb1 (zinc finger E-box binding homeobox 1): marker via orthology, IEA based on Zeb1 (Rno)
- zeb2 (zinc finger E-box binding homeobox 2): marker via orthology, IEA based on Zeb2 (Rno)

Further genes annotated to more specific terms (4):
- gsn (gelsolin)
- LOC100494743 (intercellular adhesion molecule 5)
- vcam1 (vascular cell adhesion molecule 1)
- LOC100494903 (intercellular adhesion molecule 5)
